GO0010811 positive regulation of cell substrate adhesion
Rattus norvegicus, miEAA, miRWalk GO mature

microRNAs (7):
rno-miR-124-3p, rno-miR-15b-5p, rno-miR-16-5p, rno-miR-195-5p, rno-miR-214-3p, rno-miR-29b-3p, rno-miR-322-5p
